Phenotype: abnormal surfactant secretion
Species: Mus musculus
Database: Mouse Genome Informatics, Mammalian Phenotype annotations of single-gene genotypes
Description: anomaly in the production or release from pneumocytes of surfactant, a phospholipid present in the lungs that controls surface tension in the alveoli
Identifier: MP:0004780
Synonyms: abnormal production of surfactant
Parent terms: is a abnormal surfactant physiology
Child terms with annotated genes: increased surfactant secretion (3); decreased surfactant secretion (11)

Genes whose perturbation gives this phenotype (20):
- Abca12 (ATP-binding cassette, sub-family A member 12): Abca12<tm1Shzu>/Abca12<tm1Shzu> PMID:18632686
- Abca3 (ATP-binding cassette, sub-family A member 3): Abca3<tm1Frm>/Abca3<tm1Frm> PMID:17142808; Abca3<tm1Dgen>/Abca3<tm1Dgen> PMID:17540762
- Abcg1 (ATP binding cassette subfamily G member 1): Abcg1<tm1Dgen>/Abcg1<tm1Dgen> PMID:18322240
- Cebpa (CCAAT/enhancer binding protein alpha): Cebpa<tm1Gjd>/Cebpa<tm1Gjd> PMID:11683182
- Cited2 (Cbp/p300-interacting transactivator, with Glu/Asp-rich carboxy-terminal domain, 2): Cited2<tm1Ycy>/Cited2<tm1Ycy> PMID:18358466
- Cyp1a2 (cytochrome P450, family 1, subfamily a, polypeptide 2): Cyp1a2<tm1Gonz>/Cyp1a2<tm1Gonz> PMID:7761462
- Epas1 (endothelial PAS domain protein 1): Epas1<tm1Pec>/Epas1<tm1Pec> PMID:12053176
- Foxf1 (forkhead box F1): Foxf1<tm1Rhc>/Foxf1<+> PMID:11437453
- Hoxa5 (homeobox A5): Hoxa5<tm1Rob>/Hoxa5<tm1Rob> PMID:17003488
- Hspa5 (heat shock protein family A (Hsp70) member 5): Hspa5<tm1Aoe>/Hspa5<tm1Aoe> PMID:17464327
- Lyz2 (lysozyme 2): Lyz2<tm1(HBEGF)Mtka>/Lyz2<+> PMID:17404282
- Ndst1 (N-deacetylase/N-sulfotransferase (heparan glucosaminyl) 1): Ndst1<tm1Ekf>/Ndst1<tm1Ekf> PMID:10852901; Ndst1<tm1Hgx>/Ndst1<tm1Hgx> PMID:10664446
- Nos3 (nitric oxide synthase 3, endothelial cell): Nos3<tm1Unc>/Nos3<tm1Unc> PMID:10821808
- Nr3c1 (nuclear receptor subfamily 3, group C, member 1): Nr3c1<tm1Gsc>/Nr3c1<tm1Gsc> PMID:14578211
- Prop1 (paired like homeodomain factor 1): Prop1<tm1Sac>/Prop1<tm1Sac> PMID:15459176
- Ptges3 (prostaglandin E synthase 3): Ptges3<Gt(RST271)Byg>/Ptges3<Gt(RST271)Byg> PMID:17000766; Ptges3<Gt(W069F07)Wrst>/Ptges3<Gt(W069F07)Wrst> PMID:17000766
- Rab38 (RAB38, member RAS oncogene family): Rab38<cht>/Rab38<cht> PMID:18832574
- Sftpb (surfactant associated protein B): Sftpb<tm1Jaw>/Sftpb<tm1Jaw> PMID:7644495; Sftpb<tm1Jaw>/Sftpb<+> PMID:10502556
- Sftpd (surfactant associated protein D): Sftpd<tm1Haw>/Sftpd<tm1Haw> PMID:15310555; Sftpd<tm1Jhf>/Sftpd<tm1Jhf> PMID:11698462
- Tmem38b (transmembrane protein 38B): Tmem38b<tm1Hta>/Tmem38b<tm1Hta> PMID:19515693

Further genes annotated to more specific terms (12):
- Rcn3 (reticulocalbin 3, EF-hand calcium binding domain)
- Mcrip1 (MAPK regulated corepressor interacting protein 1)
- Adgrf5 (adhesion G protein-coupled receptor F5)
- Lamp3 (lysosomal-associated membrane protein 3)
- Pcnt (pericentrin (kendrin))
- Pthlh (parathyroid hormone-like peptide)
- Hopx (HOP homeobox)
- Irx1 (Iroquois homeobox 1)
- Ctsh (cathepsin H)
- Nkx2-1 (NK2 homeobox 1)
- Fstl1 (follistatin-like 1)
- Hsd11b1 (hydroxysteroid 11-beta dehydrogenase 1)
